Organism: Rattus norvegicus
Source: miEAA, GO Annotations indirect mature

microRNAs (3):
- rno-miR-101a-3p
- rno-miR-206-3p
- rno-miR-433-3p

microRNA set: negative regulation of bone mineralization (GO:0030502)
